microRNA set: GO0002474 antigen processing and presentation of peptide antigen via mhc class i
Species: Homo sapiens
Database: miEAA, miRWalk GO mature

microRNAs (115):
hsa-miR-200a-3p, hsa-miR-26b-5p, hsa-miR-19b-3p, hsa-miR-1260b, hsa-miR-148b-5p, hsa-miR-25-3p, hsa-miR-1226-3p, hsa-miR-23b-3p, hsa-miR-652-3p, hsa-miR-29a-3p, hsa-let-7c-5p, hsa-miR-182-5p, hsa-miR-221-3p, hsa-miR-605-5p, hsa-miR-421, hsa-miR-215-5p, hsa-miR-16-5p, hsa-miR-196a-5p, hsa-miR-1236-3p, hsa-let-7a-5p, hsa-miR-615-3p, hsa-miR-133a-3p, hsa-miR-877-5p, hsa-miR-186-5p, hsa-miR-30c-5p,
hsa-miR-191-5p, hsa-miR-192-5p, hsa-miR-342-3p, hsa-miR-320a-3p, hsa-miR-324-3p, hsa-miR-30b-5p, hsa-miR-10a-5p, hsa-miR-98-5p, hsa-miR-760, hsa-miR-744-5p, hsa-miR-185-5p, hsa-miR-7-5p, hsa-miR-335-5p, hsa-miR-877-3p, hsa-miR-92b-3p, hsa-miR-222-3p, hsa-miR-193b-3p, hsa-miR-346, hsa-miR-219a-5p, hsa-miR-30a-5p, hsa-miR-99a-5p, hsa-miR-130b-3p, hsa-let-7e-5p, hsa-miR-128-3p, hsa-miR-106b-5p,
hsa-miR-125b-5p, hsa-miR-100-5p, hsa-miR-122-5p, hsa-miR-146a-5p, hsa-miR-183-5p, hsa-miR-1909-5p, hsa-miR-378a-3p, hsa-miR-92a-1-5p, hsa-miR-423-3p, hsa-miR-375-3p, hsa-miR-185-3p, hsa-miR-149-5p, hsa-miR-107, hsa-miR-32-5p, hsa-miR-29c-3p, hsa-miR-18a-5p, hsa-miR-484, hsa-miR-296-3p, hsa-miR-1229-3p, hsa-miR-10b-5p, hsa-miR-124-3p, hsa-miR-9-5p, hsa-miR-26a-5p, hsa-miR-30e-5p, hsa-miR-27b-3p,
hsa-miR-15b-5p, hsa-miR-940, hsa-miR-148a-3p, hsa-miR-425-5p, hsa-let-7b-5p, hsa-miR-342-5p, hsa-miR-20a-5p, hsa-miR-17-5p, hsa-miR-331-3p, hsa-miR-361-5p, hsa-miR-92a-3p, hsa-miR-24-3p, hsa-miR-1287-5p, hsa-miR-1180-3p, hsa-miR-378a-5p, hsa-miR-769-5p, hsa-miR-378c, hsa-miR-152-3p, hsa-miR-320b, hsa-miR-148b-3p, hsa-miR-93-5p, hsa-miR-155-5p, hsa-miR-769-3p, hsa-miR-142-3p, hsa-miR-151a-3p,
hsa-miR-15a-5p, hsa-miR-1303, hsa-miR-935, hsa-miR-214-3p, hsa-miR-93-3p, hsa-miR-132-3p, hsa-miR-324-5p, hsa-miR-18a-3p, hsa-miR-181b-5p, hsa-miR-210-3p, hsa-miR-1-3p, hsa-miR-505-3p, hsa-miR-30e-3p, hsa-miR-23a-3p, hsa-miR-423-5p
